Gene list: significantly differential expressed genes between liver cancer stage i and stage ii
Species: Homo sapiens
Database: Enrichr library Enrichr Users Contributed Lists 2020
Set type: gene lists contributed by users
Resource: https://maayanlab.cloud/Enrichr

Genes (33):
- AFP (alpha fetoprotein)
- ARK2C (arkadia (RNF111) C-terminal like ring finger ubiquitin ligase 2C)
- C2CD4A (C2 calcium dependent domain containing 4A)
- CASTOR1 (cytosolic arginine sensor for mTORC1 subunit 1)
- CFTR (CF transmembrane conductance regulator)
- CHST4 (carbohydrate sulfotransferase 4)
- CLDN10 (claudin 10)
- CNKSR1 (connector enhancer of kinase suppressor of Ras 1)
- EGR2 (early growth response 2)
- ENPP6 (ectonucleotide pyrophosphatase/phosphodiesterase 6)
- FLNC (filamin C)
- HEPACAM (hepatic and glial cell adhesion molecule)
- LGSN (lengsin, lens protein with glutamine synthetase domain)
- MMP7 (matrix metallopeptidase 7)
- MUC6 (mucin 6, oligomeric mucus/gel-forming (gene/pseudogene))
- MYO7B (myosin VIIB)
- PDE11A (phosphodiesterase 11A)
- PEG10 (paternally expressed 10)
- PGC (progastricsin)
- POF1B (POF1B actin binding protein)
- PROM1 (prominin 1)
- SCGN (secretagogin, EF-hand calcium binding protein)
- SLC44A5 (solute carrier family 44 member 5)
- SLFN11 (schlafen family member 11)
- SLFN13 (schlafen family member 13)
- SNCAIP (synuclein alpha interacting protein)
- STAR (steroidogenic acute regulatory protein)
- SYT13 (synaptotagmin 13)
- TINAG (tubulointerstitial nephritis antigen)
- VTCN1 (V-set domain containing T cell activation inhibitor 1)
- ZNF419 (zinc finger protein 419)
- ZNF541 (zinc finger protein 541)
- ZNF773 (zinc finger protein 773)
